Disease: Multiple Myeloma
Species: Homo sapiens
Database: DisGeNET, all sources
UMLS: C0026764
Class: Neoplastic Process

Score 0.3 or more (43):
- CCND1 (cyclin D1)
- FGFR3 (fibroblast growth factor receptor 3)
- CRBN (cereblon)
- BRAF (B-Raf proto-oncogene, serine/threonine kinase)
- CDKN2A (cyclin dependent kinase inhibitor 2A)
- IRF4 (interferon regulatory factor 4)
- KRAS (KRas proto-oncogene, GTPase)
- NRAS (NRAS proto-oncogene, GTPase)
- TNFRSF13B (TNF receptor superfamily member 13B)
- CBX7 (chromobox 7)
- LIG4 (DNA ligase 4)
- BCL2 (BCL2 apoptosis regulator)
- CSF3 (colony stimulating factor 3)
- IL6 (interleukin 6)
- MCL1 (MCL1 apoptosis regulator, BCL2 family member)
- MUC1 (mucin 1, cell surface associated)
- MYC (MYC proto-oncogene, bHLH transcription factor)
- ULK4 (unc-51 like kinase 4)
- PSORS1C2 (psoriasis susceptibility 1 candidate 2)
- PARP1 (poly(ADP-ribose) polymerase 1)
- CCL2 (C-C motif chemokine ligand 2)
- MIR19A (microRNA 19a)
- BCL2L1 (BCL2 like 1)
- NQO1 (NAD(P)H quinone dehydrogenase 1)
- GSTT1 (glutathione S-transferase theta 1)
- PTHLH (parathyroid hormone like hormone)
- CD86 (CD86 molecule)
- CDKN2C (cyclin dependent kinase inhibitor 2C)
- BNIP3 (BCL2 interacting protein 3)
- EPHX1 (epoxide hydrolase 1)
- HLA-A (major histocompatibility complex, class I, A)
- HSPB1 (heat shock protein family B (small) member 1)
- BIRC3 (baculoviral IAP repeat containing 3)
- CSF2 (colony stimulating factor 2)
- SOD2 (superoxide dismutase 2)
- SPARC (secreted protein acidic and cysteine rich)
- KDM6A (lysine demethylase 6A)
- PRAME (PRAME nuclear receptor transcriptional regulator)
- IFNA2 (interferon alpha 2)
- NUAK1 (NUAK family kinase 1)
- MIR92A1 (microRNA 92a-1)
- BTG1 (BTG anti-proliferation factor 1)
- MAF (MAF bZIP transcription factor)

Score 0.1 to 0.3 (147):
- B2M (beta-2-microglobulin)
- PIK3CA (phosphatidylinositol-4,5-bisphosphate 3-kinase catalytic subunit alpha)
- TP53 (tumor protein p53)
- IKZF1 (IKAROS family zinc finger 1)
- KMT2D (lysine methyltransferase 2D)
- CDK4 (cyclin dependent kinase 4)
- PVT1 (Pvt1 oncogene)
- HRAS (HRas proto-oncogene, GTPase)
- POU5F1 (POU class 5 homeobox 1)
- ELL2 (elongation factor for RNA polymerase II 2)
- PCAT1 (prostate cancer associated transcript 1)
- IDH2 (isocitrate dehydrogenase (NADP(+)) 2)
- LPP (LIM domain containing preferred translocation partner in lipoma)
- PTPN11 (protein tyrosine phosphatase non-receptor type 11)
- CEP20 (centrosomal protein 20)
- GBA1 (glucosylceramidase beta 1)
- IDH1 (isocitrate dehydrogenase (NADP(+)) 1)
- KLF2 (KLF transcription factor 2)
- CDCA7L (cell division cycle associated 7 like)
- PREX1 (phosphatidylinositol-3,4,5-trisphosphate dependent Rac exchange factor 1)
- AKT1 (AKT serine/threonine kinase 1)
- ALB (albumin)
- ANXA5 (annexin A5)
- BAK1 (BCL2 antagonist/killer 1)
- TNFRSF17 (TNF receptor superfamily member 17)
- BTK (Bruton tyrosine kinase)
- CALM1 (calmodulin 1)
- CALM2 (calmodulin 2)
- CALM3 (calmodulin 3)
- CASP3 (caspase 3)
- CASR (calcium sensing receptor)
- KRIT1 (KRIT1 ankyrin repeat containing)
- CD19 (CD19 molecule)
- MS4A1 (membrane spanning 4-domains A1)
- CD34 (CD34 molecule)
- CD38 (CD38 molecule)
- CD40 (CD40 molecule)
- CD44 (CD44 molecule (IN blood group))
- CDH12 (cadherin 12)
- CDKN2B (cyclin dependent kinase inhibitor 2B)
- CKS1B (CDC28 protein kinase regulatory subunit 1B)
- CTAG1B (cancer/testis antigen 1B)
- CTNNB1 (catenin beta 1)
- DIO1 (iodothyronine deiodinase 1)
- ATN1 (atrophin 1)
- DTNB (dystrobrevin beta)
- EZH2 (enhancer of zeste 2 polycomb repressive complex 2 subunit)
- FN1 (fibronectin 1)
- MTOR (mechanistic target of rapamycin kinase)
- NR3C1 (nuclear receptor subfamily 3 group C member 1)
- HGF (hepatocyte growth factor)
- HIF1A (hypoxia inducible factor 1 subunit alpha)
- HLA-B (major histocompatibility complex, class I, B)
- HSP90AA1 (heat shock protein 90 alpha family class A member 1)
- IFNG (interferon gamma)
- IGF1 (insulin like growth factor 1)
- IGH (immunoglobulin heavy locus)
- IL1B (interleukin 1 beta)
- IL10 (interleukin 10)
- JAK2 (Janus kinase 2)
- KIT (KIT proto-oncogene, receptor tyrosine kinase)
- MDM2 (MDM2 proto-oncogene)
- MET (MET proto-oncogene, receptor tyrosine kinase)
- NCAM1 (neural cell adhesion molecule 1)
- NCK1 (NCK adaptor protein 1)
- TNFRSF11B (TNF receptor superfamily member 11b)
- ABCB1 (ATP binding cassette subfamily B member 1)
- PIK3CB (phosphatidylinositol-4,5-bisphosphate 3-kinase catalytic subunit beta)
- PIK3CD (phosphatidylinositol-4,5-bisphosphate 3-kinase catalytic subunit delta)
- PIK3CG (phosphatidylinositol-4,5-bisphosphate 3-kinase catalytic subunit gamma)
- MAPK1 (mitogen-activated protein kinase 1)
- PTEN (phosphatase and tensin homolog)
- PTPRC (protein tyrosine phosphatase receptor type C)
- CCL3 (C-C motif chemokine ligand 3)
- SDC1 (syndecan 1)
- CXCL12 (C-X-C motif chemokine ligand 12)
- SMARCD3 (SWI/SNF related BAF chromatin remodeling complex subunit D3)
- SP3 (Sp3 transcription factor)
- STAT3 (signal transducer and activator of transcription 3)
- TNF (tumor necrosis factor)
- VEGFA (vascular endothelial growth factor A)
- NSD2 (nuclear receptor binding SET domain protein 2)
- XBP1 (X-box binding protein 1)
- CXCR4 (C-X-C motif chemokine receptor 4)
- CDR3 (Cerebellar degeneration-related autoantigen-3)
- TNFSF11 (TNF superfamily member 11)
- SOCS1 (suppressor of cytokine signaling 1)
- DNAH11 (dynein axonemal heavy chain 11)
- TNFSF10 (TNF superfamily member 10)
- MYOM2 (myomesin 2)
- MSC (musculin)
- PPT2 (palmitoyl-protein thioesterase 2)
- ABCG2 (ATP binding cassette subfamily G member 2 (JR blood group))
- ATG5 (autophagy related 5)
- HDAC9 (histone deacetylase 9)
- MED24 (mediator complex subunit 24)
- HDAC6 (histone deacetylase 6)
- TOM1 (target of myb1 membrane trafficking protein)
- TRIM13 (tripartite motif containing 13)
- TNFSF13B (TNF superfamily member 13b)
- SRCAP (Snf2 related CREBBP activator protein)
- HPSE (heparanase)
- CHEK2 (checkpoint kinase 2)
- SP140 (SP140 nuclear body protein)
- IKZF3 (IKAROS family zinc finger 3)
- KLRK1 (killer cell lectin like receptor K1)
- DKK1 (dickkopf Wnt signaling pathway inhibitor 1)
- TBC1D9 (TBC1 domain family member 9)
- SMUG1 (single-strand-selective monofunctional uracil-DNA glycosylase 1)
- CACNG4 (calcium voltage-gated channel auxiliary subunit gamma 4)
- CD274 (CD274 molecule)
- NCAPH2 (non-SMC condensin II complex subunit H2)
- WAC (WW domain containing adaptor with coiled-coil)
- KRT20 (keratin 20)
- CCHCR1 (coiled-coil alpha-helical rod protein 1)
- RFWD3 (ring finger and WD repeat domain 3)
- ACOXL (acyl-CoA oxidase like)
- MYNN (myoneurin)
- GRAMD1B (GRAM domain containing 1B)
- SLAMF7 (SLAM family member 7)
- LRRC31 (leucine rich repeat containing 31)
- CAMKMT (calmodulin-lysine N-methyltransferase)
- ANKRD27 (ankyrin repeat domain 27)
- LCOR (ligand dependent nuclear receptor corepressor)
- BMF (Bcl2 modifying factor)
- DNER (delta/notch like EGF repeat containing)
- CIB3 (calcium and integrin binding family member 3)
- LRRC34 (leucine rich repeat containing 34)
- CEP120 (centrosomal protein 120)
- PSORS1C1 (psoriasis susceptibility 1 candidate 1)
- LRRIQ4 (leucine rich repeats and IQ motif containing 4)
- MALAT1 (metastasis associated lung adenocarcinoma transcript 1)
- ACOXL-AS1 (ACOXL antisense RNA 1)
- MIR15A (microRNA 15a)
- MIR21 (microRNA 21)
- MIR29B1 (microRNA 29b-1)
- MIR29B2 (microRNA 29b-2)
- GGNBP1 (gametogenetin binding protein 1 (pseudogene))
- ARK2C (arkadia (RNF111) C-terminal like ring finger ubiquitin ligase 2C)
- MIR4435-2HG (MIR4435-2 host gene)
- RPL36P20 (ribosomal protein L36 pseudogene 20)
- USP8P1 (USP8 pseudogene 1)
- KLRC4-KLRK1 (KLRC4-KLRK1 readthrough)
- PPT2-EGFL8 (PPT2-EGFL8 readthrough (NMD candidate))
- ATP6V0E1P2 (ATPase H+ transporting V0 subunit e1 pseudogene 2)
- CASC19 (cancer susceptibility 19)
- H3P10 (H3 histone pseudogene 10)

Score below 0.1, mostly text-mined (1550):
FAS, ARR3, CXADR, ERN1, FGF2, IL6R, CXCL8, PRKAR1A, MAPK3, MAPK8, SPG7, TRAF3, XBP1P1, XPO1, TNFSF13, NR1I3, SOST, RTEL1, CTAG1A, CXADRP1, BCL6, BSG, CCND2, IL6ST, IL17A,
ANOS1, ABCC1, NFKB1, PCNA, RB1, MKKS, MAFB, SUB1, MIR221, MIR34A, PRDM1, CDK6, COL11A2, MAPK14, EIF4E, EPHB2, EPO, PTK2B, ICAM1, IFNA1, IFNA13, IL4, MTHFR, GNE, PAX5,
SPP1, VCAM1, LRPPRC, MRPL28, NXT1, STOML2, AICDA, MIR20A, LOC102723407, LOC102724971, H3P9, ACTB, ANXA2, APEX1, BCR, BMI1, CASP8, RUNX2, CCND3, CD9, CD28, CD80, CD81, CDKN1B, CRK,
CTLA4, HAS1, HMMR, HSPA5, IL2, IL3, MME, CD200, NOTCH1, OSM, PDCD1, PTGS2, SOAT1, TP73, HSP90B1, VDR, AIMP2, INA, GRAP2, ANP32B, AHSA1, PIM2, DIS3, BRD4, RNF19A,
POLDIP2, WWOX, TENT5C, PWWP3A, RBM45, MIR155, MIR17HG, JAG1, BMP2, CD40LG, CD47, CCR1, CRP, CTRL, CUX1, EGFR, EIF4G1, FRZB, GSTP1, IGF1R, IL11, IL15, IL16, ITGB1, KDR,
LRP1, MIP, MMP2, MYD88, NEDD8, MAP2K7, PTPN6, SCT, SELPLG, TGFB1, SLC7A5, CFLAR, ANGPTL1, GGPS1, CD226, ZHX2, LDLRAP1, SGSM3, IGHV3-69-1, FOXP3, GDE1, SPA17, GPRC5D, DCLRE1C, DEPTOR,
CCDC54, NEAT1, MIR17, MIR19B1, MIR203A, COMMD3-BMI1, ABL1, APAF1, CASP9, CD79B, CDH1, CDKN1A, VCAN, DAP, EGF, FLT4, FRA16D, GEM, GFI1, GLI1, GNA12, GRN, HSF1, HSPA4, IFI27,
IGL, ITGA4, JAG2, JAK1, KLRC1, RPSA, LGALS1, MBL2, MDM4, MMP9, MSH3, NEK2, NFKB2, NFKBIA, PF4, PIM1, PITX2, PMAIP1, PPARG, PSMD9, SET, SLC5A5, TERT, NR2F2, TIMP2,
TRAF6, VCP, NR0B2, TNFRSF11A, HDAC3, BCL10, IL33R, IL32, SART3, MVP, ACTR1A, ARFRP1, SPRY2, ZNRD2, DCTN6, SMR3B, APOBEC2, PTP4A3, B3GAT1, IGHV3OR16-7, TMED7, MARCKSL1, WLS, FCRL5, ARHGAP24,
TNFRSF13C, TICAM2, LINC01194, MIR137, MIR152, MIR16-1, MIR210, MIR214, MIR135B, UCA1, TMED7-TICAM2, H3P23, ADAR, ADM, ALDH1A1, ANGPT1, XIAP, AREG, ATM, BCL9, BDNF, BGLAP, CXCR5, BMP6, CD27,
CD79A, CDK1, CDK2, CDK9, CEBPA, CHEK1, CCR5, CCR7, ABCC2, COL1A1, KLF6, COX8A, CR2, CYP2C8, DPP4, E2F1, EIF4G2, EPAS1, EPHA3, ESR1, EZH1, F9, FOXM1, FLT1, FOS,
GJA1, CXCR3, HK2, HLA-DRB1, HLA-E, HLA-G, HMOX1, HNF4A, HP, CCN1, IL1A, CXCL10, ITGA5, ITGB7, JUN, CD82, LY9, RAB8A, MT-CO1, MTR, NGF, OAS3, ODC1, PAEP, PRKN,
PDK1, POU2AF1, POU2F2, SRGN, RELN, PSMD2, PTCH1, PTGS1, PTPRA, PVR, RAC1, RAF1, RPS6KA3, S100A9, PMEL, SKP2, SLAMF1, SLC2A4, AURKA, TFRC, TLR4, TXN, TYMS, UBE2I, XRCC4,
XRCC5, USP7, USP5, TCL1A, TNFRSF10A, PKD2L1, USP14, GDF15, HDAC4, DAZAP2, NAMPT, CFDP1, CIB1, RASSF1, TPX2, CRTC1, SIRT1, PRDX5, SND1, FOXP1, AGO2, IGHV3-52, SPANXA1, CTAG2, GEMIN4,
ZDHHC9, TRPV2, TRIAP1, PARP14, TUG1, MEG3, SPHK2, PCDH10, HAMP, IL21, MUL1, RTL10, CD276, ASCC2, TRIM63, CBLL2, MIR125A, MIR192, MIR497, SPANXA2, CD24, MICA, ABO, ADCYAP1, ADCYAP1R1,
NR0B1, AHR, AKT2, ALCAM, ALPI, ALPP, APC, BIRC2, BIRC5, FASLG, ATF4, ATR, BAX, BIK, BST2, CASP10, RUNX1, CCNE1, CD6, CD14, CD33, CD70, CD74, CDH2, CDK5,
CDKN3, CD52, CFL1, RCBTB2, LYST, CCR6, CRYZ, CSF1R, CX3CR1, CYP1A1, CYP2C19, DCC, DDIT3, DNMT1, DUSP2, EDNRA, EGR1, EIF4A2, EP300, EPHA4, EPS8, EXT1, FCGR2A, FCGR3A, FCGR3B,
FGFR1, FLT3, FOLH1, FOSB, G6PD, GABPA, GAPDH, GAS6, GATA1, GCLC, GLS, GRK6, GSTM1, HDAC1, HMGB1, HNRNPA1, AGFG1, HSPB2, HTC2, IAPP, IRF8, IFNAR1, IGFBP2, IGHA1, IGHG3,
IKBKB, IL1RN, IL2RA, TNFRSF9, ING1, KLHL27, ISG20, JUNB, JUND, TNPO1, LAG3, LAIR1, LDHA, LEP, LGALS3, LGALS9, LIG3, LPL, LTA, MEFV, KITLG, MGMT, CD99, MICB, KMT2A,
MMP7, MMP13, MPO, MRE11, MTRR, CEACAM6, NFE2L2, NOTCH2, NPM1, YBX1, ROR2, P2RX7, P4HB, PRDX1, SERPINA5, PDPK1, PLG, PLK1, PPP1R1A, PRKAB1, PRKCA, PRKCB, TAS2R38, PTH, PTK2,
RAD51, RAN, RAP1A, RELA, RET, RRM1, SAT1, CCL4, CCL5, CCL20, CX3CL1, SFRP2, SLC7A4, SLC16A1, SLC22A2, SMPD1, SP1, SST, SSX2, STAT1, STIM1, SYK, MAP3K7, TAFAZZIN, HNF1A,
TRBV20OR9-2, THBS1, THPO, TIMP1, TSC1, TXNRD1, VHL, XRCC1, MAFK, CCDC6, TAM, USP9X, MKNK1, PSMG1, BECN1, MBTPS1, TNFSF14, DLK1, TNFRSF10D, TNFRSF10B, IQGAP1, SQSTM1, CCNA1, HSPB3, SOCS3,
AURKB, NOG, MAPKAPK2, TRIP13, CD163, ADIPOQ, EEF1E1, TCL1B, MELK, MAGEC1, BCL2L11, ABCB6, RAD50, ZNF197, PAK4, SEMA3A, DLC1, CARM1, PLK2, PPP1R13L, POLR1G, PPARGC1A, CASC3, KDM1A, DICER1,
SETBP1, MYEOV, NBEA, HPGDS, SETD2, SLC40A1, IL21R, IL22, IGK, F11R, ING4, MZB1, ATRAID, UCHL5, MAGEC2, DCDC2, IL23A, MPC1, IL17D, XAF1, ANKHD1, LAMTOR1, IL17RB, KDM3A, MYDGF,
DIABLO, RETN, ADAMTS9, ACKR3, MIB1, KLHL1, CIP2A, SAMSN1, LBH, TRIM56, MAGT1, WNT3A, MTDH, EGLN3, PRRT2, AZIN2, TPPP2, PRIMA1, ASXL1, CRTC2, IL27, NCR3, ZFP82, GADL1, LOC390714,
MIRLET7E, MIR106B, MIR144, MIR145, MIR146A, MIR148A, MIR18A, MIR186, MIR22, MIR223, MIR29A, MIR99B, MIR324, MIR342, MIR375, MIR451A, MIR202, POU5F1P3, POU5F1P4, HNRNPA1P10, SCARNA22, SSX2B, CCR2, MIR767, SYCE1L,
MIR1271, H3P12, RUNX2-AS1, LOC105379528, NAT1, NAT2, ACP5, ACVR2A, ACVRL1, ADK, ADRA1A, ADRA2B, AGER, AHCY, CRYBG1, ALK, ALOX5, AMBP, AMY1A, AMY1B, AMY1C, ANG, ANGPT2, ANXA1, APOA1,
APOB, APRT, ARF1, ARG1, RHOH, ARNT, BMAL1, ATF3, ATP7A, AXL, BCHE, BCL2A1, BCL3, CEACAM1, BMPR1A, BRCA2, BRS3, KLF9, BTF3P11, BUB1B, DDR1, CALCR, CANX, CASP2, CAV1,
RUNX3, CCK, CCNB1, CD1D, CD247, CD22, TNFRSF8, TNFSF8, CD48, CD68, CDC20, CDC25C, CDC42, CDK7, CDKN2D, CHI3L1, CHUK, CISH, CLCN5, TPP1, CMA1, CCR4, CNR2, COL4A1, SLC31A2,
MAP3K8, CPOX, CREB1, CREBBP, HAPLN1, CSNK1A1, CCN2, CTSK, CYLD, CYP1B1, CYP2B6, CYP2C9, CYP2D6, CYP3A4, DAPK1, DCN, ACE, DDB1, DDX5, TIMM8A, DHCR24, DHFR, DIO3, DKC1, DLD,
DMD, DNASE1, DNMT3A, SLC26A3, TSC22D3, DUSP5, DUSP8, TYMP, S1PR1, LPAR1, EDN1, EDNRB, EEF1A2, EIF4EBP1, ELAVL2, ELF4, EMX2, ENDOG, ENO1, EPOR, ERBB2, ERBB3, ERCC2, ERCC3, ERG,
ETFA, ETS1, F2, F3, F10, FASN, FCAR, FCER2, FCGR2B, FCGRT, FDPS, FGA, FGF1, FGF13, FGFR4, FH, FHIT, FLI1, FLII, FOLR1, FOLR2, FUT1, IFI6, XRCC6, GAB1,
GARS1, GBP1, GCG, GDF1, GFER, GLB1, GLO1, GOT2, SFN, CCR10, GPR42, GRB2, GRM3, GTF2H1, GZMB, H2AX, HAS2, HCK, HDAC2, HFE, HGFAC, HIC1, HLA-DOB, HLA-DQB1, HLA-DRB5,
HMBS, NR4A1, HOXA@, HOXA1, HOXA11, HOXB7, HOXC10, HES1, HSPA1A, HSPA1B, HSPA8, ID1, IDUA, IFNB1, IGF2, IGF2R, IGFBP4, IGFBP7, IGHDOR15@, IGHG1, IGHM, JCHAIN, IL2RB, IL2RG, IL5,
IL7, IL10RA, IL10RB, IL11RA, IL12RB2, IL13, IL18, ILF2, ILK, IDO1, INPP5D, INPPL1, IRAK1, IRF1, ITGAL, ITGAV, ITGAX, ITGB2, ITGB3, KIR3DS1, KLRB1, KPNA2, KRT81, LAMA5, LAMP1,
STMN1, LCN2, LEPR, LGALS8, LIF, LTBP3, CD180, EPCAM, MARCKS, SMAD1, SMAD2, SMAD3, SMAD5, MAGEA1, MAOA, MAX, MBD1, CD46, MEIS2, MAP3K5, MFAP1, MGST1, CIITA, MIF, MITF,
MLH1, MAP3K10, MMP1, MMP8, MMP15, MPG, MPST, MPZ, MRC1, MSX1, MT-CO2, NUDT1, MUC4, NAGLU, NBN, NDP, NEDD4, NOS1, NOS2, NOS3, NOTCH3, NPC1, NPPB, NTF3, ROR1,
ORC4, PEBP1, FURIN, PAFAH1B1, SERPINE1, PAM, PBX3, PCM1, PCYT1A, PDC, ENPP1, ENPP2, PDZK1, PFKFB3, PFN1, ABCB4, PIGA, PIK3R1, PIK3R2, PKM, PLAT, PLAUR, PLXNB1, PML, PMP22,
POLD1, PON1, PPP3CA, PRB1, PRKAA1, PRKAA2, MAPK7, MAPK9, MAP2K1, PSAP, PSMA3, PSMA6, PSMB1, PSMB4, PSMB5, PSMB8, PSMB9, PSMB10, PSMC1, PSMC6, PSMD4, PSMD10, PSME2, PTBP1, PTN,
RAD23B, MOK, RAG2, RANBP2, RARA, RBBP5, RBBP8, OPN1LW, RECQL, REG1A, RENBP, RGS1, RNASE2, RNASE3, RNF6, RNH1, SNORD15A, RPA1, RPL5, RPL17, RPS27, RPS27A, RRM2, RYR1, ATXN1,
SCN7A, CCL7, CCL8, CXCL11, SELE, SELL, SELP, SEMG1, SELENOW, SFRP1, SFRP5, SRSF2, SGK1, SH3GL1, SH3GL3, SIM2, SKI, SKIC2, SKP1, SLC3A2, SMARCB1, SMO, SIGLEC1, SNCA, FSCN1,
SOD1, SORL1, SOX1, SOX2, SOX4, SOX11, SRI, ITPRID2, SSTR4, SSX1, SSX4, STAT5A, STAT5B, STK11, STX4, SULT1A1, SYCP1, SYT1, ADAM17, TAP2, TAPBP, SERPINA7, GCFC2, TCF19, TDG,
TEAD1, TERC, TERF1, TERF2, TFPI, TGFA, THBD, THBS2, KLF10, TIMP3, TJP1, TLR3, TSPAN7, TMSB4X, TNFAIP3, TNFRSF1B, TOP1, TPO, CRISP2, TRAF2, TRPC1, TSC2, TSHR, TTK, TYRO3,
UBA1, UBE2G1, UCHL1, UCN, UGCG, NR1H2, USP1, VDAC1, VIM, BEST1, TRPV1, VRK1, VWF, WEE1, WNT5A, WT1, YY1, YWHAE, ZAP70, ZNF70, TRIM25, ZMYM2, LAPTM5, EVI5, DEK,
BAG6, RNF217-AS1, TFPI2, FGF23, CLLS2, NCOA3, USP9Y, ARID1A, TRRAP, BCAR3, RECK, DYRK2, CUL4A, SMARCA5, OFD1, ENC1, ITGA8, IKBKG, KMO, USO1, NCOA1, DYNLL1, TNKS, RIPK1, TNFSF9,
ADAM23, TNFRSF6B, TNFRSF18, TNFRSF10C, SOCS2, PROM1, DLEU2, NR1I2, ARHGEF7, SPHK1, MBD2, BTRC, MAP3K14, SEMA5A, PRC1, CDY1, FCGR2C, SLC16A4, SLC16A3, CBFA2T2, PDCD5, LPAR2, SLC16A7, MTA2, PTTG1,
PDLIM7, ITGB1BP1, CD83, ASIC3, KLF4, LONP1, KL, COX5A, NCR2, NCR1, HOMER1, NAPSA, TBPL1, VPS4B, CHD1L, MINPP1, SOX13, APOBEC3B, RBM39, CYTIP, CARTPT, NCOR2, TTI1, HERPUD1, DCAF1,
RAPGEF5, MTSS1, SPATA2, GAB2, TELO2, UBAP2L, DLEC1, USP15, SCO2, AKT3, BCL2L10, ABCC5, EDIL3, ARPC5, PDZK1IP1, PSME3, PSMD14, TRIB1, CDK2AP2, STUB1, RACK1, ST3GAL6, PRMT5, TACC3, CRTAP,
SEMA4D, PRDX4, ARPC1A, CXCL13, GNLY, COLEC10, KHDRBS1, CXCR6, NRG3, OGA, NES, KDM5B, ZMYND11, CCL27, LILRB1, SLC26A1, MALT1, MMP24, GLIPR1, RBPMS, RPP14, CIT, CDC37, GLMN, SLC2A6,
PTENP1, PADI2, CHP1, VSIG4, MRAS, MTF2, MLXIP, CLSTN1, CARD8, MMRN1, ATF6, RPIA, TNIK, SMG1, KDM6B, CIC, ACSBG1, RHOBTB2, DNMBP, USP24, ZNF629, PPP1R13B, SIRT3, RYBP, SF3B1,
CABIN1, MAPK8IP2, SEZ6L, PSD4, LPAR3, PADI4, DAPK2, NUP62, SGK3, MAFF, RCHY1, POT1, SOSTDC1, IBTK, PPP1R16B, GPSM1, PHF19, FBXO9, TINF2, MYCBP, NUPR1, AATF, STEAP1, PABPC1P1, PABPC1,
FOXD3, BBC3, PDCD4, DIMT1, APEX2, RABGEF1, MCAT, IGHV5-78, IGHV4-34, DLL1, LAMTOR2, MCTS1, UBE2T, MYLIP, RMC1, PADI1, SLC2A8, ERO1A, SOX8, TRAT1, GOLT1B, ANGPTL4, SLC45A2, LINC00328, DCTN4,
SLC25A37, MS4A4A, FZR1, SCARA3, EVL, ETV7, SIRT6, NBAS, SF3B6, RASD1, ZNF44, ADA2, SHC3, TERF2IP, DDX4, DDIT4, EGLN1, FBLIM1, PPP1R12C, TET2, DPP8, CASZ1, NSD3, MSTO1, LGR4,
ZNF331, CAMK2N1, HES6, SOX6, SUPT20H, DEPDC1, NLRP2, NUP133, PAG1, USE1, PBK, GPRC5C, SLC2A9, TCIM, PMEPA1, CHPT1, SLC12A9, CIAPIN1, PDXP, PCBP4, PLSCR4, GOPC, RALGAPB, GFOD3P, RPTOR,
SEMA6A, WDR19, CTDSP1, RHOU, SCPEP1, BACH2, HPSE2, UBE2O, TINAGL1, IFIH1, MMP25, GORASP1, PDIA2, RAPH1, WNK1, SLC2A11, TRPM8, MAPKAP1, DERL1, MMP28, NEIL1, DHX40, LIN28A, TXNDC15, DHDDS,
ZC3H12A, ASRGL1, ZKSCAN3, CEP70, ULBP2, PDCD1LG2, COL18A1, ZNF436, SLC38A1, MAGED4B, TLR10, KIF18A, RASSF5, SESN2, FERMT3, CRISPLD2, RASSF4, EIF2A, KREMEN1, RNASEH2C, TCHP, RPAIN, PROK1, DOT1L, SNORD35B,
SPZ1, RIOX2, HAVCR2, ORAI1, ATAD1, RITA1, SNORD14B, SNORD14C, SNORD14D, SNORD14E, ITPRIP, SLC25A21, DCAF15, FOXP2, CYTOR, TP53RK, SLC35A4, NLRP3, MIR155HG, ZNF501, SEZ6, CPT1C, SLCO6A1, PASD1, NRSN1,
MIB2, CACUL1, A2ML1, ARMH4, IL34, ZNF569, IL23R, DTX3L, SLC2A12, FEZF1-AS1, CLEC12A, BHLHA15, SLC30A8, TENT5D, RHOV, PDIA3P1, PIKFYVE, PRSS55, MPEG1, MARCHF8, ALKBH3, ZUP1, SPDYA, STAC3, RICTOR,
LINC00515, BLOC1S2, KCNRG, ZNF763, CLEC4D, ABCB5, NANOS3, MCIDAS, LINC01193, GSTK1, MAST4, CA13, PSMA3-AS1, HES5, ANXA2R, LIN28B, CSAG3, MIRLET7B, MIR10A, MIR124-1, MIR126, MIR127, MIR130A, MIR150, MIR182,
MIR193A, MIR197, MIR215, MIR23B, MIR26B, MIR27A, MIR28, MIR301A, MIR30A, MIR30C1, MIR30C2, MIR30D, MIR30E, MIR320A, MIR34B, MIR9-1, MIR9-2, MIR93, MIR9-3, SHISA8, MIR331, MIR335, MIR338, MIR340, MIR425,
MIR363, MIR410, MIR485, MIR490, MIR193B, MIR520G, MIR509-1, CRNDE, MIR9-2HG, MIR33B, MIR532, MIR610, MIR631, MAGED4, POTEF, RUMY4, OIP5-AS1, MIR765, RNA28SN5, VTRNA2-1, PRINS, MIR1246, MIR4254, IGLL5, SNHG18,
LINC01672, LINC01234, RPL17-C18orf32, MIR4741, MIR4505, MIR4449, PSC, DEL13Q14, ST3GAL6-AS1, HOXC-AS3, PTENP1-AS, LAMA5-AS1, DARS1-AS1, CSAG2, IRAIN, PERCC1, CERNA3, RN7SL263P, MTCO2P12, PRAL, RNA28SN4, RNA28S5, LINC02605, H3P13, H3P8
